Organism: Rattus norvegicus
Source: Reactome, Enrichment Map gene sets
Note: members projected from human orthologs

Genes (5):
- Bad (BCL2-associated agonist of cell death)
- Bcl2l1 (Bcl2-like 1)
- Bcl2l11 (Bcl2-like 11)
- Bid (BH3 interacting domain death agonist)
- Pmaip1 (phorbol-12-myristate-13-acetate-induced protein 1)

Pathway: BH3-only proteins associate with and inactivate anti-apoptotic BCL-2 members
Identifier: 10185693
